resistance to chemicals: decreased (menadione)
Saccharomyces cerevisiae S288C, Saccharomyces Genome Database phenotype annotations

Parent terms: is a resistance to chemicals: decreased

Genes whose perturbation gives this phenotype (49):
- YAP1 (DNA-binding transcription factor YAP1): null, classical genetics PMID:1525853
- MRPL1 (mitochondrial 54S ribosomal protein uL1m MRPL1): null, heterozygous diploid, systematic mutation set PMID:14718172
- SAC7 (GTPase-activating protein SAC7): null, heterozygous diploid, systematic mutation set PMID:14718172
- SPC42 (Spc42p): null, heterozygous diploid, systematic mutation set PMID:14718172
- SMP3 (glycosylphosphatidylinositol-alpha 1,2 mannosyltransferase): null, heterozygous diploid, systematic mutation set PMID:14718172
- SHE9 (She9p): null, heterozygous diploid, systematic mutation set PMID:14718172
- NDL1 (Ndl1p): null, heterozygous diploid, systematic mutation set PMID:14718172
- EMC4 (chaperone EMC4): null, heterozygous diploid, systematic mutation set PMID:14718172
- ELG1 (Elg1p): null, heterozygous diploid, systematic mutation set PMID:14718172
- NQM1 (sedoheptulose-7-phosphate:D-glyceraldehyde-3-phosphate transaldolase NQM1): null, heterozygous diploid, systematic mutation set PMID:14718172
- CYC8 (transcription regulator CYC8): null, classical genetics PMID:35123133
- YAP6 (Yap6p): null, heterozygous diploid, systematic mutation set PMID:14718172
- MNN1 (alpha-1,3-mannosyltransferase MNN1): null, heterozygous diploid, systematic mutation set PMID:14718172
- LYS1 (saccharopine dehydrogenase (NAD+, L-lysine-forming)): null, heterozygous diploid, systematic mutation set PMID:14718172
- YBR206W: null, heterozygous diploid, systematic mutation set PMID:14718172
- RIP1 (ubiquinol--cytochrome-c reductase catalytic subunit RIP1): null, classical genetics PMID:29900191
- NTG1 (bifunctional N-glycosylase/AP lyase NTG1): null, classical genetics, slightly increased sensitivity PMID:8855249
- TMN2 (Tmn2p): null, heterozygous diploid, systematic mutation set PMID:14718172
- SSY1 (Ssy1p): null, heterozygous diploid, systematic mutation set PMID:14718172
- RPN10 (proteasome regulatory particle base subunit RPN10): null, heterozygous diploid, systematic mutation set PMID:14718172
- SDD1 (Sdd1p): null, heterozygous diploid, systematic mutation set PMID:14718172
- NEJ1 (Nej1p): null, heterozygous diploid, systematic mutation set PMID:14718172
- BZZ1 (Bzz1p): null, heterozygous diploid, systematic mutation set PMID:14718172
- SRL1 (Srl1p): null, heterozygous diploid, systematic mutation set PMID:14718172
- TMA19 (Tma19p): null, classical genetics PMID:16806052
- GRX5 (monothiol glutaredoxin GRX5): null, classical genetics PMID:29900191
- DER1 (derlin): null, heterozygous diploid, systematic mutation set PMID:14718172
- RAD50 (MRX complex DNA-binding subunit): null, classical genetics PMID:17965250
- ATS1 (Ats1p): null, heterozygous diploid, systematic mutation set PMID:14718172
- TUP1 (chromatin-silencing transcriptional regulator TUP1): null, classical genetics PMID:35123133
- UBA2 (E1 ubiquitin-activating protein UBA2): null, heterozygous diploid, systematic mutation set PMID:14718172
- YKE2 (tubulin-binding prefolding complex subunit YKE2): null, heterozygous diploid, systematic mutation set PMID:14718172
- RNY1 (ribonuclease T2): null, heterozygous diploid, systematic mutation set PMID:14718172
- HXK2 (hexokinase 2): null, heterozygous diploid, systematic mutation set PMID:14718172
- YBL012C: null, heterozygous diploid, systematic mutation set PMID:14718172
- BUD8 (Bud8p): null, heterozygous diploid, systematic mutation set PMID:14718172
- ATP22 (Atp22p): null, heterozygous diploid, systematic mutation set PMID:14718172
- CBF5 (pseudouridine synthase CBF5): null, heterozygous diploid, systematic mutation set PMID:14718172
- DID4 (ESCRT-III subunit protein DID4): null, heterozygous diploid, systematic mutation set PMID:14718172
- SDH2 (succinate dehydrogenase iron-sulfur protein subunit SDH2): null, classical genetics PMID:19261679; reduction of function, classical genetics PMID:19261679
- MRS6 (GTPase-activating protein MRS6): null, heterozygous diploid, systematic mutation set PMID:14718172
- RAD52 (recombinase RAD52): null, classical genetics PMID:17965250
- PCH2 (Pch2p): null, heterozygous diploid, systematic mutation set PMID:14718172
- MGE1 (mitochondrial nucleotide exchange factor MGE1): null, heterozygous diploid, systematic mutation set PMID:14718172
- ECL1 (Ecl1p): null, heterozygous diploid, systematic mutation set PMID:14718172
- IBA57 (Iba57p): null, classical genetics PMID:29900191
- SEC61 (translocon subunit SEC61): null, heterozygous diploid, systematic mutation set PMID:14718172
- YBR209W (uncharacterized protein): null, heterozygous diploid, systematic mutation set PMID:14718172
- FLO11 (Flo11p): null, heterozygous diploid, systematic mutation set PMID:14718172
